# Infantile onset spinocerebellar ataxia

Organism: Homo sapiens
Source: Enrichr library Rare Diseases AutoRIF Gene Lists
Set type: genes associated with a disease
Resource: https://amp.pharm.mssm.edu/geneshot/

Genes (16):
- APTX (aprataxin)
- CRB3 (crumbs cell polarity complex component 3)
- EPM2A (EPM2A glucan phosphatase, laforin)
- HP (haptoglobin)
- HSPA5 (heat shock protein family A (Hsp70) member 5)
- ITPR1 (inositol 1,4,5-trisphosphate receptor type 1)
- LDB3 (LIM domain binding 3)
- PAX2 (paired box 2)
- POLG (DNA polymerase gamma, catalytic subunit)
- PRKN (parkin RBR E3 ubiquitin protein ligase)
- SACS (sacsin molecular chaperone)
- SETX (senataxin)
- SHBG (sex hormone binding globulin)
- SIL1 (SIL1 nucleotide exchange factor)
- SPTBN2 (spectrin beta, non-erythrocytic 2)
- TWNK (twinkle mtDNA helicase)
